# positive regulation of cold-induced thermogenesis

Organism: Macaca mulatta
Source: Gene Ontology annotations
Aspect: biological process
Evidence codes: IBA biological aspect of ancestor; IEA electronic annotation

Any process that activates or increases the frequency, rate or extent of cold-induced thermogenesis.

Genes annotated directly (4):
- TRPM8 (transient receptor potential cation channel subfamily M member 8): involved in, IBA; IEA
- UCP2 (uncoupling protein 2): involved in, IBA; IEA
- UCP1 (uncoupling protein 1): involved in, IBA; IEA
- UCP3 (uncoupling protein 3): involved in, IBA

Genes annotated directly: involved in, IEA (70):
ACHE, ADIPOQ, ADIPOR1, ADRB1, ADRB2, ALPL, APPL2, CCR2, CD36, CEBPB, CNOT3, CPT2, DBH, DECR1, DYNC1H1, EBF2, ELOVL3, ELOVL6, EPAS1, ESRRG, FABP4, FABP5, FFAR4, FGF21, FH,
G0S2, GATM, GJA1, GPR3, GRB10, HADH, HCRT, HDAC3, HSF1, IL13, IL18, IL4R, IRF4, JAK2, KDM1A, KDM3A, KDM6B, KSR2, LCN2, LEP, LEPR, LETMD1, MFAP2, MFN2, OGT,
OXT, OXTR, PEMT, PHOX2B, PLAC8, PPARGC1A, PPARGC1B, PRKAB1, PRLR, PTH2R, SFXN5, SMARCA4, STAT6, SYK, THRA, TRPV2, TSHR, VEGFA, ZBTB7B, ZNF516

Identifier: GO:0120162
Parent terms: is a positive regulation of multicellular organismal process; is a regulation of cold-induced thermogenesis
Regulates: positively regulates cold-induced thermogenesis
